Organism: Homo sapiens
Source: GenCC gene-disease validity submissions

Genes (1):
- KIF20A (kinesin family member 20A): limited (unknown, Labcorp Genetics (formerly Invitae)) PMID:29357359; limited (autosomal recessive, PanelApp Australia) PMID:29357359

Disease: cardiomyopathy, familial restrictive, 6
Identifier: MONDO:0030330
